GO term: intermediate filament polymerization
Species: Sus scrofa
Database: Gene Ontology annotations
Description: Assembly of intermediate filaments by the addition of component monomers to a filament. Polymerization of intermediate filament proteins results from interactions among several distinct binding sites on the constituent proteins. Nuclear lamin head-to-tail polymers arise from one such interaction. Deletion analysis localized the binding sites to the ends of the rod domain that are highly conserved among all intermediate filament proteins. Data indicate that one type of interaction in intermediate filament protein polymerization is the longitudinal binding of dimers via the conserved end segments of the coiled-coil rod domain.
Identifier: GO:0045107
Parent terms: is a intermediate filament polymerization or depolymerization; is a protein polymerization
Aspect: biological process
Evidence codes: IEA electronic annotation

Genes annotated directly (1):
- KRT5 (keratin 5): involved in, IEA
